Organism: Rattus norvegicus
Source: Gene Ontology annotations
Aspect: molecular function
Evidence codes: IEA electronic annotation; ISO sequence orthology

Genes annotated directly (1):
- Mocs3 (molybdenum cofactor synthesis 3): enables, IEA; ISO

GO term: molybdopterin-synthase sulfurtransferase activity
Catalysis of the reaction: [Molybdopterin-synthase sulfur-carrier protein]-Gly-Gly-AMP + [cysteine desulfurase]-S-sulfanyl-L-cysteine = AMP [molybdopterin-synthase sulfur-carrier protein]-Gly-NH-CH(2)-C(O)SH + cysteine desulfurase.
Identifier: GO:0061604
Parent terms: is a sulfurtransferase activity
